Organism: Homo sapiens
Source: Harmonizome dataset HMDB Metabolites of Enzymes
Set type: metabolite
Association: protein-metabolite associations by manual literature curation
Measurement: association by literature curation

Genes (34):
DGAT2, PNLIPRP1, APOA1, LPL, APOE, MOGAT2, SLC27A1, LIPG, PNPLA3, APOB, CETP, LIPA, APOC3, DGAT1, APOA5, PNLIPRP2, PNLIP, PLB1, CPT1A, LIPE, CPT1B, CD36, MGLL, P4HB, APOA4,
LIPF, CES1, PNPLA4, CPT2, MOGAT3, CEL, LIPC, MOGAT1, MTTP

Gene list: TG(22:4(7Z,10Z,13Z,16Z)/18:1(11Z)/18:3(9Z,12Z,15Z))
Link: http://www.hmdb.ca/metabolites/HMDB54723
